Organism: Homo sapiens
Source: ChEA3 tissue library, brain
Content: genes co-expressed with the factor in samples of this tissue

Co-expressed genes (300):
PTPRZ1, DBI, SNRPGP10, TCF12, SLC35F1, C3orf70, IGDCC4, RFTN2, GAD1, AASS, FABP7, SDCBP, KLHDC8A, MAP3K1, HAT1, ANGPTL1, CRB1, SRGAP2C, C6orf62, PON2, ITGB8, EYA4, ANKRD10, SEMA5A, BEST3,
CACNB2, ETV1, ABCA1, ELOVL2, SOX9, SOX4, SP8, PPP1CB, NBPF14, DLX1, SOX6, HOPX, DLX2, NBPF10, SRGAP2B, NHSL1, MARCKS, TFPI, CSNK1A1, TRIB2, MIR9-1HG, RNF180, LDHAL6CP, SEPTIN7, PRKD3,
TLK1, PLEKHH2, SNTG1, CHP1, RO60, SRSF6, IDH1, RANBP17, DCLRE1C, FAM111A, CAMK2D, FAM171B, CDCA7L, MMS22L, MOXD1, NUP107, CHD9, RDH16, PIAS1, REV3L, ETV5, RP11-572P18.1, STIM2, EIF4E, UBA6,
WEE1, SRSF3, TECRL, RRM1, SLC1A3, CBX3P3, ARL6IP1, CPNE8, AP002962.1, SCGN, RPL7AP6, EYA3, MAML2, ZEB1, THOC2, LNPK, FAM110B, GNAI3, TGIF1, ADAMTS3, NUSAP1, SEMA6D, PFN2, ANKFN1, SLC10A4,
PCMTD2, LSM12, TMEM41B, SNCAIP, CDK6, SEPTIN11, SLC15A2, AEBP2, SEMA3A, B3GALT1, C9orf72, FNIP1, GPBP1, BROX, BARD1, HEATR5A, VWA3B, MCOLN3, NUP43, RP11-153M7.3, PGM3, MTSS1, ROBO2, HNMT, JAM2,
TIA1, TMEM33, LDHB, POGZ, ECI2, RDX, PDGFRA, GLCCI1, ZFHX4, ARID2, SPATA6, DCUN1D4, BZW1, CDK1, KLHL28, TIGD1, SLC16A1, PATE4, ABCC9, SAR1A, C18orf54, OPHN1, CHD1, CBX5, PARP15,
SP4, RNF217, ZNF93, ZNF644, TMEM209, ZNF286A, HMGCS1, SH3BGRL, HTN1, ALDH9A1, AC005477.1, PRKD1, PARP14, TP53INP1, PROX1, RP11-460G11.2, SUB1, MAPK1IP1L, WSB1, DDX3X, SLX4IP, NPY, SERINC5, DELEC1, ANP32E,
PTN, SF3B1, BRCA2, RP11-234B24.6, FZD3, PSPHP1, RP11-453N18.1, MORC4, MORF4L1, RP3-363L9.1, RAD54B, ESCO2, CA14, REEP3, RND3, CHST9, TNC, BCHE, RSPRY1, KIF20B, FAM76A, APOL4, HIBCH, ZNF146, LCLAT1,
FANCD2, ZNF284, DDX5, POTEC, RP4-635E18.9, ACSM2B, CDCA7, RHOJ, NEMP1, TEX35, PTGFRN, KANSL1L, PAICS, CDC42BPA, HMGN2, PSMA2, USP32P3, ORC3, AMD1P3, H2AZ1, SPDYE2, ZNF662, LINC02898, RBPJ, ARHGAP15,
HMGB1, PARP9, SEMA6A, NEDD1, ORC4, CEP162, MAGI1, MRPL42, EFCAB3, ARHGEF6, TRAPPC3L, CYSLTR1, GDI2, DMTF1, CTCFL, TCF4, SLC39A9, PTPRG, TOR1AIP2, FAM111B, FGD4, RAB31, PDS5B, VCAM1, BAZ2B,
DDIAS, PPP6R3, NXNL2, ETNK1, RP11-268I9.1, VSIG10, NDC80, ZDHHC15, NBPF19, SET, PGGT1B, DCP2, RP11-526A4.1, PPT1, ZGRF1, RP11-500M8.7, EPCIP, HTRA4, AKR1B15, CCND2, ZNF410, XRCC5, TNFRSF13B, NANOG, MTERF1,
RFX4, UBR2, COL22A1, ACSM2A, GADL1, ZFAND6, FMO5, EPPIN, CCNE2, POU5F2, CTD-2554C21.2, KIF14, SESN3, RIMKLB, UBA3, ADNP, SYNE2, SGCE, HBP1, CMTR2, BMPR1A, REXO1L1P, HIP1, CENPK, HTN3

Transcription factor: SALL3 (spalt like transcription factor 3)
